GO term: regulation of cardiac muscle cell membrane potential
Species: Bos taurus
Database: Gene Ontology annotations
Description: Any process that modulates the establishment or extent of a membrane potential in a cardiac muscle cell (a cardiomyocyte). A membrane potential is the electric potential existing across any membrane arising from charges in the membrane itself and from the charges present in the media on either side of the membrane.
Identifier: GO:0086036
Parent terms: is a regulation of membrane potential
Aspect: biological process
Evidence codes: IEA electronic annotation

Genes annotated directly (1):
- FXYD1 (FXYD domain containing ion transport regulator 1): involved in, IEA
